# decreased lung elastance

Organism: Mus musculus
Source: Mouse Genome Informatics, Mammalian Phenotype annotations of single-gene genotypes

reduced ability of the lung to recoil toward its resting dimensions upon removal of pressure without disruption, usually expressed as the unit volume of change in the lung per unit of decreased pressure change; the reciprocal of compliance

Genes whose perturbation gives this phenotype (22):
- Btbd7 (BTB domain containing 7): Btbd7<em1(IMPC)Ccpcz>/Btbd7<em1(IMPC)Ccpcz>
- Ca6 (carbonic anhydrase 6): Car6<em1(IMPC)Ccpcz>/Car6<em1(IMPC)Ccpcz>
- Cabin1 (calcineurin binding protein 1): Cabin1<em1(IMPC)Ccpcz>/Cabin1<+>
- Ccdc198 (coiled-coil domain containing 198): Ccdc198<em1(IMPC)Ccpcz>/Ccdc198<em1(IMPC)Ccpcz>
- Chfr (checkpoint with forkhead and ring finger domains): Chfr<tm1a(KOMP)Wtsi>/Chfr<tm1a(KOMP)Wtsi>
- Dcaf8 (DDB1 and CUL4 associated factor 8): Dcaf8<em1(IMPC)Ccpcz>/Dcaf8<em1(IMPC)Ccpcz>
- Fat3 (FAT atypical cadherin 3): Fat3<em1(IMPC)Ccpcz>/Fat3<em1(IMPC)Ccpcz>
- Fnip1 (folliculin interacting protein 1): Fnip1<em1(IMPC)Ccpcz>/Fnip1<em1(IMPC)Ccpcz>; Fnip1<em1(IMPC)Ccpcz>/Fnip1<+>
- Fstl1 (follistatin-like 1): Fstl1<tm1Ajn>/Fstl1<tm1Ajn> PMID:31834999
- Gnl2 (guanine nucleotide binding protein nucleolar 2): Gnl2<em1(IMPC)Ccpcz>/Gnl2<+>
- Hck (Hck proto-oncogene, Src family tyrosine kinase): Hck<tm1Ern>/Hck<tm1Ern> PMID:12208875
- Hormad2 (HORMA domain containing 2): Hormad2<em1(IMPC)Ccpcz>/Hormad2<em1(IMPC)Ccpcz>
- Itgb6 (integrin beta 6): Itgb6<em1(IMPC)Ccpcz>/Itgb6<em1(IMPC)Ccpcz>
- Lamc2 (laminin, gamma 2): Lamc2<jeb>/Lamc2<jeb> PMID:20336083
- Marchf6 (membrane associated ring-CH-type finger 6): Marchf6<tm1b(EUCOMM)Hmgu>/Marchf6<tm1b(EUCOMM)Hmgu>
- Meis3 (Meis homeobox 3): Meis3<tm1b(EUCOMM)Hmgu>/Meis3<tm1b(EUCOMM)Hmgu>
- Mfap4 (microfibrillar-associated protein 4): Mfap4<tm1Ascr>/Mfap4<tm1Ascr> PMID:26033354
- Mpp1 (membrane protein, palmitoylated): Mpp1<em1(IMPC)Ccpcz>/Mpp1<em1(IMPC)Ccpcz>
- Prkab1 (protein kinase, AMP-activated, beta 1 non-catalytic subunit): Prkab1<tm1b(KOMP)Wtsi>/Prkab1<tm1b(KOMP)Wtsi>
- Selenon (selenoprotein N): Selenon<tm1Begg>/Selenon<tm1Begg> PMID:23325319
- Serpina1: Serpina1<em#Chmu>/Serpina1<em#Chmu> PMID:29453277
- Wwtr1 (WW domain containing transcription regulator 1): Wwtr1<tm1Hku>/Wwtr1<tm1Hku> PMID:19498055

Identifier: MP:0011045
Synonyms: decreased lung elasticity; decreased pulmonary elastance; reduced lung elastance; reduced lung elasticity; reduced pulmonary elastance
Parent terms: is a abnormal lung elastance
